Otud6b
Mus musculus, miEAA, miRTarBase mature

microRNAs (2):
mmu-miR-1298-5p, mmu-miR-664-3p
